microRNA set: RN7SKP232
Species: Homo sapiens
Database: miEAA, NPInter mature

microRNAs (2):
hsa-miR-5195-3p, hsa-miR-145-3p
